microRNA set: GO0032229 negative regulation of synaptic transmission gabaergic
Species: Homo sapiens
Database: miEAA, miRWalk GO mature

microRNAs (5):
hsa-miR-25-3p, hsa-miR-96-5p, hsa-miR-378a-3p, hsa-miR-484, hsa-miR-15b-5p
